Organism: Danio rerio
Source: Gene Ontology annotations
Aspect: biological process
Evidence codes: IMP mutant phenotype

Genes annotated directly (2):
- lama5 (laminin subunit alpha 5): acts upstream of or within, IMP PMID:35584218
- mpzl2b (myelin protein zero-like 2b): acts upstream of or within, IMP PMID:35584218

GO term: regulation of basement membrane organization
Any process that modulates the frequency, rate or extent of the assembly, disassembly or arrangement of constituent parts of the basement membrane.
Identifier: GO:0110011
Parent terms: is a regulation of extracellular matrix organization
Regulates: regulates basement membrane organization
